# positive regulation of cellular component biogenesis

Organism: Homo sapiens
Source: Harmonizome dataset GO Biological Process Annotations 2023
Set type: biological process
Association: gene-biological process associations from curated gene annotations
Measurement: association by literature curation

Any process that activates or increases the frequency, rate or extent of cellular component biogenesis, a process that results in the biosynthesis of constituent macromolecules, assembly, and arrangement of constituent parts of a cellular component. (Gene Ontology, GO_0044089)

Genes (94):
- SDC4 (syndecan 4)
- BAK1 (BCL2 antagonist/killer 1)
- TCL1A (TCL1 family AKT coactivator A)
- TGFB1 (transforming growth factor beta 1)
- CLDN3 (claudin 3)
- IFNG (interferon gamma)
- CLU (clusterin)
- VPS4B (vacuolar protein sorting 4 homolog B)
- TRABD2A (TraB domain containing 2A)
- SYNPO (synaptopodin)
- CHAF1B (chromatin assembly factor 1 subunit B)
- RGCC (regulator of cell cycle)
- CDH5 (cadherin 5)
- SDCBP (syndecan binding protein)
- SMPD3 (sphingomyelin phosphodiesterase 3)
- FNIP2 (folliculin interacting protein 2)
- BCL2L11 (BCL2 like 11)
- PFN2 (profilin 2)
- RPS3 (ribosomal protein S3)
- BAX (BCL2 associated X, apoptosis regulator)
- PFN1 (profilin 1)
- TIRAP (TIR domain containing adaptor protein)
- EMILIN1 (elastin microfibril interfacer 1)
- HRK (harakiri, BCL2 interacting protein)
- HAS3 (hyaluronan synthase 3)
- CX3CL1 (C-X3-C motif chemokine ligand 1)
- VIL1 (villin 1)
- BID (BH3 interacting domain death agonist)
- SNF8 (SNF8 subunit of ESCRT-II)
- HYAL1 (hyaluronidase 1)
- TAL1 (TAL bHLH transcription factor 1, erythroid differentiation factor)
- BMP7 (bone morphogenetic protein 7)
- SUMO1 (small ubiquitin like modifier 1)
- PRKCA (protein kinase C alpha)
- CDC42EP2 (CDC42 effector protein 2)
- TNF (tumor necrosis factor)
- MMP1 (matrix metallopeptidase 1)
- TPPP (tubulin polymerization promoting protein)
- RACK1 (receptor for activated C kinase 1)
- SLF2 (SMC5/6 complex localization factor 2)
- TPR (translocated promoter region, nuclear basket protein)
- TSG101 (tumor susceptibility 101)
- MMP3 (matrix metallopeptidase 3)
- BRK1 (BRICK1 subunit of SCAR/WAVE actin nucleating complex)
- CHMP2A (charged multivesicular body protein 2A)
- STX18 (syntaxin 18)
- HGS (hepatocyte growth factor-regulated tyrosine kinase substrate)
- SH3GLB1 (SH3 domain containing GRB2 like, endophilin B1)
- BIK (BCL2 interacting killer)
- RAB7A (RAB7A, member RAS oncogene family)
- PARK7 (Parkinsonism associated deglycase)
- DAB2IP (DAB2 interacting protein)
- LIMK1 (LIM domain kinase 1)
- FNIP1 (folliculin interacting protein 1)
- ATP13A2 (ATPase cation transporting 13A2)
- WARS1 (tryptophanyl-tRNA synthetase 1)
- ICE1 (interactor of little elongation complex ELL subunit 1)
- CDK2 (cyclin dependent kinase 2)
- VCP (valosin containing protein)
- CLEC7A (C-type lectin domain containing 7A)
- CRB3 (crumbs cell polarity complex component 3)
- SYK (spleen associated tyrosine kinase)
- PDCD6IP (programmed cell death 6 interacting protein)
- SLF1 (SMC5/6 complex localization factor 1)
- FAF1 (Fas associated factor 1)
- SLX1A (structure-specific endonuclease subunit SLX1A)
- CLDN19 (claudin 19)
- PLEK (pleckstrin)
- NRG1 (neuregulin 1)
- SDC1 (syndecan 1)
- AJUBA (ajuba LIM protein)
- SMAD3 (SMAD family member 3)
- VEGFA (vascular endothelial growth factor A)
- SYNPO2L (synaptopodin 2 like)
- SIN3A (SIN3 transcription regulator family member A)
- ERCC1 (ERCC excision repair 1, endonuclease non-catalytic subunit)
- PFN3 (profilin 3)
- VPS4A (vacuolar protein sorting 4 homolog A)
- SPIDR (scaffold protein involved in DNA repair)
- GSK3B (glycogen synthase kinase 3 beta)
- TFRC (transferrin receptor)
- USP16 (ubiquitin specific peptidase 16)
- BMF (Bcl2 modifying factor)
- GNL3L (G protein nucleolar 3 like)
- TRABD2B (TraB domain containing 2B)
- LGALS3 (galectin 3)
- CHGA (chromogranin A)
- SLX4 (SLX4 structure-specific endonuclease subunit)
- RHOC (ras homolog family member C)
- MTSS1 (MTSS I-BAR domain containing 1)
- SYNPO2 (synaptopodin 2)
- MTLN (mitoregulin)
- FLOT1 (flotillin 1)
- STAM (signal transducing adaptor molecule)

Link: http://amigo.geneontology.org/amigo/term/GO_0044089
